high grade ependymoma
Rattus norvegicus, Rat Genome Database disease ontology annotations

A high grade glioma that is derived from ependymal cells, a type of glial cell, located in ventricle lining within the central part of the brain.

Identifier: DOID:5074
Synonyms: ependymal neoplasm; ependymal tumors; malignant ependymoma
Parent terms: is a cerebral ventricle cancer; is a Ependymomas
Child terms with annotated genes: posterior fossa ependymoma (7); spinal cord ependymoma (2); anaplastic ependymoma (1)
Evidence codes: ISO sequence orthology

Genes annotated directly (1):
- Runx1 (RUNX family transcription factor 1): ISO from ClinVar PMID:23753029

Further genes annotated to more specific terms (9):
Asxl1, Bcor, Chd6, Ezhip, Kmt2c, Kmt2d, Nf2, Smc1a, U2af1
